# PMC7733475-41525 2020 159 MOESM9 ESM.xlsx-IR2 Mutations cancer-Supplementary Data 8 Mutations And CNAs Associated With IR Clusters INSR

Organism: Homo sapiens
Source: Enrichr library Rummagene kinases
Set type: gene sets mined from supplementary tables of open-access papers
Resource: https://rummagene.com/

Genes (100):
SETD2, ARID1A, PDGFRB, ROS1, EXT2, LATS1, STAG2, AFF3, IGF2BP2, ROBO2, TP63, KSR2, FBLN2, MDM2, BARD1, DGCR8, DICER1, BCR, IKBKB, CSF3R, PTPRK, KRAS, AKT3, PGBD5, PBRM1,
SMARCE1, SPEN, ATM, IGF1R, CARD11, ARHGEF12, STAT6, ARID4A, CDKN2A, SGK1, HOXC11, PPP2R1A, PREX2, PLCG2, GNB1, MST1R, BRCA1, IRS1, CTNNB1, SOX17, NUF2, TSC2, RNF43, PTPRT, SETD1A,
PTPRD, KLF4, NTRK3, CTNND2, DNMT3A, PIK3CA, RECQL, IDH2, WRN, RANBP2, FAT1, TNC, MGAM, GNAS, NF1, STK11, MUC16, WIF1, RET, EPHA7, GLI1, FHIT, LRP1B, FBXW7, CNBP,
SMAD4, FAT4, CDH17, SF3B1, TP53, EP300, U2AF1, BCL11A, BCOR, ZFHX3, CHEK2, ATR, TGFBR2, ZBTB16, H1-5, ZNF521, CTNNA2, ZEB1, FANCD2, ELK4, BRCA2, FGFR4, JAK1, BRAF, EWSR1

Study: PMC7733475
